# Progenitor cell, Lymph, Lymphoma

Organism: Mus musculus
Source: CellMarker 2.0
Tissue: Lymph
Condition: Lymphoma

Marker genes (3):
- cKIT: experiment (PMID 32203142)
- Il7Rα: experiment (PMID 32203142)
- SCA1: experiment (PMID 32203142)

Cell Ontology: CL:0011026
Papers: Existence of reprogrammed lymphoma stem cells in a murine ALCL-like model. Leukemia 2020 (PMID 32203142)
